# Thick Mitral Valve Cusps MP:0010617

Organism: Mus musculus
Source: Enrichr library MGI Mammalian Phenotype Level 4 2024
Set type: genes associated with a phenotype
Resource: http://www.informatics.jax.org/

Genes (9):
Efnb2 Cxcr4 Hey2 Foxm1 Dock1 Dchs1 Cybb Ntf3 Efna1
